Organism: Pseudomonas aeruginosa PAO1
Source: Gene Ontology annotations
Aspect: cellular component
Evidence codes: EXP inferred from experiment; IDA direct assay; IEA electronic annotation

Genes annotated directly (6):
- popN (type III secretion outer membrane protein PopN): located in, IEA
- eno (enolase): located in, IEA
- pscF (type III export protein PscF): located in, EXP PMID:31001211; IEA
- pilA (type 4 fimbrial protein PilA): part of, IDA PMID:25049409
- PA1951 (hypothetical protein): located in, EXP PMID:15687295; IEA
- lecA (PA-I galactophilic lectin): located in, IEA

Further genes annotated to more specific terms (8):
- PA5294 (multidrug efflux protein NorA)
- wzy (B-band O-antigen polymerase)
- PA2542 (hypothetical protein)
- PA0938 (hypothetical protein)
- PA1361 (multidrug resistance protein PmpM)
- wzz (O-antigen chain length regulator)
- waaL (O-antigen ligase WaaL)
- wzx (O-antigen translocase)

GO term: cell surface
The external part of the cell wall and/or plasma membrane.
Identifier: GO:0009986
Synonyms: cell associated; cell bound
Parent terms: is a cellular anatomical structure
Child terms with annotated genes: external side of plasma membrane (8)
